Involutional Depression
Homo sapiens, DisGeNET, all sources

UMLS: C0011574
Class: Mental or Behavioral Dysfunction

Score 0.3 or more (25):
- CACNA1C (calcium voltage-gated channel subunit alpha1 C)
- CAT (catalase)
- CRHR1 (corticotropin releasing hormone receptor 1)
- EDN1 (endothelin 1)
- FKBP5 (FKBP prolyl isomerase 5)
- IFI6 (interferon alpha inducible protein 6)
- GAD1 (glutamate decarboxylase 1)
- GAD2 (glutamate decarboxylase 2)
- GALR1 (galanin receptor 1)
- NR4A1 (nuclear receptor subfamily 4 group A member 1)
- HTR2A (5-hydroxytryptamine receptor 2A)
- IL2 (interleukin 2)
- MPO (myeloperoxidase)
- RELN (reelin)
- SLC6A4 (solute carrier family 6 member 4)
- SOD2 (superoxide dismutase 2)
- TAC1 (tachykinin precursor 1)
- XDH (xanthine dehydrogenase)
- GALR3 (galanin receptor 3)
- GALR2 (galanin receptor 2)
- ISG15 (ISG15 ubiquitin like modifier)
- IFI44L (interferon induced protein 44 like)
- GAL (galanin and GMAP prepropeptide)
- TPH2 (tryptophan hydroxylase 2)
- FREM3 (FRAS1 related extracellular matrix 3)
